# hemoglobin C disease

Organism: Caenorhabditis elegans
Source: Alliance of Genome Resources disease annotations
Evidence codes: IEA electronic annotation

A disease characterized by compensated hemolysis with a normal hemoglobin level or a mild to moderate anemia. There may be intermittent abdominal discomfort, splenomegaly, and slight jaundice.

Associated genes (2):
- glb-14 (Globin domain-containing protein): implicated via orthology, IEA based on HBB (Hsa)
- glb-34 (Globin domain-containing protein): implicated via orthology, IEA based on HBB (Hsa)

Identifier: DOID:2859
Synonyms: Hb-C disease; hemoglobin C; hemoglobin C diseases
Parent terms: is a hemoglobinopathy
